GO term: smooth endoplasmic reticulum
Species: Drosophila melanogaster
Database: Gene Ontology annotations
Description: The smooth endoplasmic reticulum (smooth ER or SER) has no ribosomes attached to it. The smooth ER is the recipient of the proteins synthesized in the rough ER. Those proteins to be exported are passed to the Golgi complex, the resident proteins are returned to the rough ER and the lysosomal proteins after phosphorylation of their mannose residues are passed to the lysosomes. Glycosylation of the glycoproteins also continues. The smooth ER is the site of synthesis of lipids, including the phospholipids. The membranes of the smooth ER also contain enzymes that catalyze a series of reactions to detoxify both lipid-soluble drugs and harmful products of metabolism. Large quantities of certain compounds such as phenobarbital cause an increase in the amount of the smooth ER.
Identifier: GO:0005790
Synonyms: SER; smooth ER
Parent terms: is a endoplasmic reticulum
Child terms with annotated genes: smooth endoplasmic reticulum cisterna (4)
Aspect: cellular component
Evidence codes: IDA direct assay

Genes annotated directly (2):
- Itpr (Inositol 1,4,5,-trisphosphate receptor): located in, IDA PMID:27605706
- Rtnl1 (Reticulon-like1): located in, IDA PMID:17327273; IDA PMID:22543973; IDA PMID:27605706

Further genes annotated to more specific terms (4):
- Arr2 (Arrestin 2)
- ninaE (neither inactivation nor afterpotential E)
- rdgB (retinal degeneration B)
- Xport-B (exit protein of rhodopsin and TRP B)
